# 3-hydroxyphenyl propionate:proton symporter activity

Organism: Pseudomonas aeruginosa PAO1
Source: Gene Ontology annotations
Aspect: molecular function
Evidence codes: IBA biological aspect of ancestor

Enables the transfer of a solute or solutes from one side of a membrane to the other according to the reaction: 3-hydroxyphenyl propionate(out) + H+(out) = 3-hydroxyphenyl propionate(in) + H+(in).

Genes annotated directly (1):
- mucK (cis,cis-muconate transporter MucK): enables, IBA

Identifier: GO:0015540
Synonyms: 3-hydroxyphenyl propionate:hydrogen ion symporter activity
Parent terms: is a solute:proton symporter activity; is a 3-hydroxyphenyl propanoate transmembrane transporter activity
